Gene list: TG(18:3(6Z,9Z,12Z)/24:1(15Z)/22:2(13Z,16Z))
Species: Homo sapiens
Database: Harmonizome dataset HMDB Metabolites of Enzymes
Link: http://www.hmdb.ca/metabolites/HMDB53045
Set type: metabolite
Association: protein-metabolite associations by manual literature curation
Measurement: association by literature curation

Genes (34):
PNLIPRP1 PNPLA4 PLB1 CEL LIPE MGLL DGAT1 CD36 MTTP CPT2 CPT1B APOE APOA1 SLC27A1 LIPA PNPLA3 LIPC PNLIPRP2 P4HB MOGAT1 CETP APOA5 MOGAT2 LIPG LPL
DGAT2 APOA4 PNLIP APOB CES1 APOC3 MOGAT3 LIPF CPT1A
